Organism: Rattus norvegicus
Source: Alliance of Genome Resources disease annotations
Evidence codes: IEA electronic annotation

Associated genes (1):
- Nek9 (NIMA-related kinase 9): implicated via orthology, IEA based on NEK9 (Hsa)

Disease: lethal congenital contracture syndrome 10
A lethal congenital contracture syndrome characterized by fetal akinesia, multiple contractures, shortening of upper and lower limbs, and narrow chest and thorax that has material basis in homozygous mutation in the NEK9 gene on chromosome 14q24.
Identifier: DOID:0061266
Synonyms: LCCS10; NEK9-RELATED LETHAL SKELETAL DYSPLASIA
Parent terms: is a lethal congenital contracture syndrome
